# tunica media

Organism: Mus musculus
Source: Alliance of Genome Resources curated wild-type expression
Aspect: anatomical structure

Genes expressed here (3):
- Ager (advanced glycosylation end product-specific receptor): (TS24, immunohistochemistry) PMID:19679874
- Col11a1 (collagen, type XI, alpha 1): (TS24, RNA in situ) PMID:11246003; (TS24, immunohistochemistry) PMID:11246003
- Sparcl1 (SPARC-like 1): (TS28, RNA in situ) PMID:9199668

Further genes annotated to more specific terms (66):
Tnnt3, Mylk, Dmd, Sco1, Synm, Myocd, Prdm6, Dag1, Gjc1, Pkhd1, Akr1b7, Tpm2, Itpk1, Myh7b, Ostf1, Nrp1, Rras2, Actc1, Tcf21, Synpo2l, Ccn2, Mc1r, Efemp2, Grik5, Carmn,
Scpep1, Myh11, Ckb, Matr3, Apoh, Slc8a1, Pdgfa, Erap1, Lmod1, Qsox1, Gabbr1, B3galt2, Csrp2, Tmod1, Efnb2, Cavin4, Dab2ip, Pdgfc, Itga4, Itgav, Fn1, Acta2, Pde1b, Ccn5, Sfrp1,
Abhd2, Ntf3, Hspg2, Notch1, Vasn, Axl, Heyl, Adcy3, Dact1, Zfpm2, Csrp1, Lclat1, Arhgef12, Pkd1, Mmp17, Igf1r

Identifier: EMAPA:36298
Parent terms: is a blood vessel layer
Child terms with annotated genes: blood vessel smooth muscle (65); artery tunica media (21); arteriole tunica media (1); vein tunica media (2)
